Relations of Homo sapiens LINC00964 in curated interaction databases, through Pathway Commons

LINC00964 interacts with RIGI (BioGRID) [PMID 32513696].